Organism: Homo sapiens
Source: miEAA, miRTarBase mature

microRNAs (3):
- hsa-miR-30c-5p
- hsa-miR-505-3p
- hsa-miR-96-5p

microRNA set: YTHDC2
